Organism: Mus musculus
Source: Enrichr library Allen Brain Atlas
Set type: genes expressed above or below the brain average in a brain structure
Resource: http://www.brain-map.org/

Up-regulated or higher (301):
Abca12, Abca9, Abcb7, Abhd15, Ackr5, Adam20, Adamts2, Aebp1, Aldh1a2, Aldh7a1, Alox12, Amn, Angpt1, Ankib1, Anxa2, Ap1m2, Aqp8, Arhgap28, Arsi, Art1, Asb1, Atp13a5, Awat2, B3gnt8, Bcas1,
Bmp2, Bmp4, Bnc2, Bst1, Btn2a2, Btnl2, C10ORF11, C10ORF82, C11ORF63, C11ORF85, C11ORF94, C15ORF40, C15ORF48, C16ORF70, C1ORF185, C1ORF52, C2ORF73, C4ORF36, C5ORF45, C5ORF46, C8ORF4, Ca9, Calcrl, Caprin2, Caps2,
Cpb2, Card11, Ca3, Catsperg2, Cavin1, Ccdc158, Ccdc182, Ccr8, Cd14, Cd209b, Cd3d, Cdcp1, Cdh16, Cfh, Cfi, CHST6, CMTM2, Cnot6, Col13a1, Col1a1, Col4a6, Colec12, Commd1, Csf2ra, CSHL1,
Cst5, Cxcr5, Cyth4, Dcaf6, Decr1, Diaph3, Dkk1, Dock5, Dok2, Dpy19l4, Dpys, Dtymk, Dynlt5, Edn1, Ednra, Efcab9, Efemp1, Egfl8, Eng, Fam180a, Fcgrt, Foxd1, Gata6, Gatad2a, Gcnt2,
Gfi1, Ggn, Gjb6, Gk5, Gli2, Gli3, Gnat2, Gng5, Gpc5, Gpr15, Grn, Grpel2, Grtp1, Hal, Hdac10, Higd1c, Hk3, Hoxc9, Hp, Hsf5, Hspb3, Ifitm3, Il13ra2, Il18r1, Il1rl1,
Il24, Il2ra, Irx4, Itgb2, Itgb7, Itih2, Itm2a, Jmy, Katna1, Kctd19, Kel, KIAA1751, KIF4A, Klrd1, Kremen2, Nrl, Lcp2, Lims2, Lipk, Lipm, Lrrc19, Lrrc69, Lrtm1, Ltbp4, LTO1,
Ly6g6d, Lyg1, Mad2l1bp, Magee2, Mbtd1, Hgf, Mfng, Mgp, Mill2, Mmp10, Mmp27, Mms22l, Mpped2, Mtr, Mustn1, Myl9, Myo1f, Nemp2, Neu4, Nfyc, Nid1, Nid2, Ninj2, Nkg7, Notch3,
Nphs2, Nr2e3, Nt5c2, Nt5e, Nudt17, Nup160, Nup210l, Nup42, Nxnl2, Nxt2, Opn1mw, Or13d1, Or1m1, Or51f2, OR5J2, Or6f1, OR8H1, Otud6a, Ovca2, Parp10, Parp12, Pask, Pcdha6, Pear1, Pfn4,
Phex, Pign, Pigv, Plat, Plch1, Pld4, Pnma3, Pold1, Prdm6, Prf1, Prg2, Prkag3, Prpf4, Pth2r, Pygl, Renbp, Rfesd, Rhbg, Rhoh, Ripor3, Rnase11, Rnase12, Rnf111, Rnf135, Zfp36,
Rpe65, Rpp40, Rps27l, Rtl4, Rwdd4a, Sap18, Scarf1, Sema3d, Serpinb12, Serpinb13, Spic, Serpinb7, Serpind1, Serpinh1, Sgk2, Shbg, Six5, Slain2, Slc12a7, Slc13a1, Slc16a3, Slc16a9, Slc22a8, Slc26a11, Slc30a1,
Slc38a11, Slc43a1, Slc6a12, Slc6a13, Slc6a18, Slc6a20b, Smoc1, Sntg2, Snx4, Spaca7, Spint1, Spint4, Stk33, Styxl2, Sun5, Taar9, Tgfb1, Thbd, Tifa, Tirap, Tll1, Tmem240, Tmem64, Tnfrsf18, Tnfsf18,
TRIM6-TRIM34, Tspan8, Uaca, Ube2l6, Ugt3a1, Unc13c, Unc45b, Upk3b, Usp18, Vgll1, Vpreb3, Vsig10l, Vsig2, Vtn, Vwf, Wdsub1, Wnt3a, Wnt5a, Wtip, Zfp41, Zfp580, Zfp711, Zfyve19, Zic4, ZNF35,
ZNF627

Down-regulated or lower (300):
Aaas, Adamts6, Aicda, Akr1b10, Alg6, Ankrd39, Ankrd61, Anks3, Apobr, Apom, Ar, Ark2c, Arl4c, Arpc3, Atg16l1, Atoh8, Atp5pb, Atxn7l2, Auh, Bbs7, Bdp1, Bin1, Birc5, Bltp3b, Bpnt2,
Brd3, Brip1, C15ORF52, C22ORF23, C2ORF42, Cables1, Cacna1e, Capn10, Capn3, Ccdc57, Ccdc86, Ccdc97, Ccndbp1, Cdc14a, Cdca7, Cela2a, Cend1, Chmp3, Chrna2, Chst10, Clk2, Cmpk1, Cnnm1, Col2a1, Commd10,
Cops6, Cops7a, Copz1, Cryba4, Cs, Cxcl3, Cxcr1, Cyp2u1, Dbnl, Dcaf8, Ddx18, Ddx47, Depdc7, Dhrs13, Dnaaf5, Dnaja4, Dnajb4, Dnajb7, Dnajc14, Dnajc21, Dnttip1, Dohh, Dpf1, Drc2, Drc3,
Dusp14, Dusp9, Dydc1, Dym, E2f6, Eef1e1, Efhd2, Efna5, Ehmt1, Eif2s1, Eif3d, Endou, Entpd5, Exoc7, Exosc4, Fabp3, Fam117a, Fam170a, Fam53c, Fanci, Fastk, Fbxo44, Fbxw7, Flii, Fndc5,
Foxn4, Frem1, Gadl1, Galnt2, Gcnt1, Gimap4, Gnai3, Gnb3, Gns, Golgb1, Golm2, Gtf3c6, Gucy1b1, Hcfc1, Hcn4, Hmgxb3, Hoxb3, Htatip2, Htt, Huwe1, Idua, Ift27, Ift81, Il36a, INS,
Ip6k2, Ipo13, Irf8, Isg15, Itfg2, Junb, Katnal2, Kcnk1, Kctd20, Kdm4d, KIAA0100, Kif5c, Klhl15, Dld, Leng1, Lgr5, Lin28b, Lin7a, Lin7c, Lmf1, Lmo7, Lmod3, Lrrc8d, Lsm10, Ly6g6c,
Mageb16, Me2, Med10, Mettl14, Mettl9, Mgam, Mgarp, Mier2, Mlana, Mllt3, Mmp13, Mogs, Morc3, Morf4l1, Morn1, Mospd2, Mreg, Mrpl50, Mrpl51, Mrps2, Mrps23, Msh6, Myrip, Ndrg4, Ndufa7,
Ndufb10, Ngrn, Nme2, Ntf5, Nucb2, Nudt18, Onecut2, Ostc, Ostm1, Paics, Pak1ip1, Pank4, Pdcd6, Pde8a, Pex6, Pigf, Pggt1b, Phf5a, Phox2a, Pip5k1b, Plaat5, Plbd2, Plxna2, Pnpo, Pnrc1,
Polr2a, Ppcdc, Ppp1r13b, Ppp1r15b, Ppp1r2, Ppp1r3f, Prap1, Prok2, Prpf18, Prss50, Psma5, Psmc2, Psmd13, Psmd8, Psme3ip1, Psors1c2, Ptpn14, Ptrh2, Purg, Pycr2, Rabepk, Rala, Ralb, Rcc2, Retreg1,
Rhbdl3, Riox2, Ripk3, Rnaseh1, Rpl30, Rtl5, Sar1b, Sars1, Sdhb, Septin3, Setd7, Slc25a14, Slc5a3, Slc5a9, Slc7a5, Slx4, Smu1, Snapc2, Snx13, Socs5, Spmap2, Sprr1a, Srd5a3, Srl, Srpk1,
Srsf3, Srxn1, Ssu72, Stard3nl, Synj2bp, Tada2b, Taf1, TAS2R41, Tctn2, Thada, Tigd3, Timm23, Tlx2, Tm7sf2, Tmc4, Tmed3, Tmem121, Tmem209, Tmem50a, TNFRSF10A, Tonsl, Top3a, Trub1, Tssk4, Ttl,
Tysnd1, Ube2q2, Ubxn6, Uck1, Ucp2, Upf3b, Usp21, Utp25, Veph1, Vps4b, Wbp1, Wdr4, Wdr43, Wfdc5, Wls, Xirp2, Ythdc1, Zbtb7b, Zeb1, Zfp146, Zfp385b, Zfp579, Zfp628, Zmym2, ZNF3

Set: liminal reticular formation of m2
